Cardio-Renal Syndrome
Homo sapiens, Harmonizome dataset DisGeNET Gene-Disease Associations

Link: https://www.disgenet.org/browser/0/1/0/C2242703
Set type: disease
Association: gene-disease associations curated from genetic association studies
Measurement: genetic association by data aggregation from genome-wide association and other genetic association studies

Genes (20):
HAVCR1, DPP4, PENK, AGT, DECR1, REN, F8, MAP3K5, SIRT1, VEGFA, TIMP2, KL, PGF, PPARA, CFL1, MYOCD, TWIST1, CASP1, STC2, SLC5A2
